Organism: Homo sapiens
Source: Enrichr library GeneSigDB
Set type: gene signatures transcribed from tables of published papers
Resource: https://pubmed.ncbi.nlm.nih.gov/22110038/

Genes (238):
HSPB7, SCOT1_RAT, SMPX, HSPB6, ACAA2, RPS17, MDH2, DES, ACO2, UBA52, UQCRQ, EEF1A1, RGD1563311, NDUV3_RAT, Q4QQR7_RAT, RPS15A, RPS6, MRLC2, NDUFV1, RPL23, RPL9, ECH1, RPL13, SOD1, HSPE1,
RPLP2, GOT2, SH3KBP1, MDH1, LDHB, RS13_RAT, CD63, COXFA4, NDUFB5, RL41_RAT, CX6A2_RAT, RPL32, GPX4, RPL35A, ATP5F1C, PDHA1, LPL, NDUFA6, SH3BGR, CCNG1, RPL17, SCP2, NDUFA9, H3-3B, ACTB,
KCNIP2_V2, NDUFA3, HADH, ATP5F1B, NDUFC2, CRYAB, LOC688248, FABP3, NNT, PDE4DIP, COX4I1, MAOA, LOC685953, VDAC2, ACTA1, NDUFS1, ALDOA, ATP5PO, RPS4X, RPL27, UQCRFS1, ATP5MC1, Q62669_RAT, ACTN2, RPL34,
GCOM1, VDAC1, DCN, ACADL, ACSL1, RPS2, LOC689955, IDH2, UQCR11, NDUFS7, CASQ2, CHCHD2, RS20_RAT, SLC25A3, RPL11, RGD1559626, PGK1, FTH1, RPS26, CKM, ATP5PF, ITM2B, RPS12, ACTC1, PRDX2,
FAU, UQCRB-PS1, TTN, TPI1, MYH6, OGDH, MYOZ2, LDHA, SDHC, RPS24, Q2XTA8_RAT, NDUFV2, CLU, NDUFA12, NDUFB7, PINK1, COX7C, CD81_RAT, COX6C, TMSB4X, RPL30, COX7A2, ATP5PB, OAZ1, RPS27A,
COX5A, LOC680027, LOC688136, RPL18A, NEDD4, ACADM, MB, HK3, RPL10, RPL18, RPS16, TPT1, ATP5MK, RPL5, ARBP, Q62783_RAT, PAM, UBIQ_RAT, NDUFB11, GELS_RAT, UQCRH, RPS18, ANKRD1, HBB, RPL37,
B2M, RS29_RAT, YBOX1_RAT, NDUFB3, EEF1A2, RPS8, TNNT2, HRC, RPL35, RPS11, CD74, UQCRC1, RPS14, UQCRC2, PHYH, IDH3G, NDRG2, ATP5ME, LOC685186, RPL31, CYCS, COX7B, GJA1, ATP5F1E, PEBP1,
PGAM2, MPC1, NDUFB9, NDUFA1, NDUFS3, IDH3B, CHCHD10, NDUFS6, RPS19, HADHB, RGD1562402, MYL3, MYBPC3, FHL2, NUDT4, TNNI3, GNAS3_RAT, CS, RPS27, CRIP2, RPL19, PLN, B5DEL8_RAT, RLA1_RAT, RCAN2,
RPS3A, CSRP3, ATP5MG, ATP5F1A, RPL7, SDHA, SDHB, MYH7, TNNC1, SLC25A4, TPM1_V9, ATP5MF, HBA-A2, MYOM2, PSME1, HSP90AB1, PYGM, COQ9, MGP, SDHD, ATP2A2, HSPD1, CISD1, RPS23, COX8BP,
COX5B, EIF4A2, CYC_RAT, PKM, AT5G3_RAT, ETFB, RPL28, NDUFAB1, ACTG1, VDAC3, A9UMV9_RAT, NME2, ATP5F1D

Gene set: 19643001-Additional-File2
Study: PMID:19643001
